autosomal recessive isolated ectopia lentis 2
Xenopus tropicalis, Alliance of Genome Resources disease annotations

An isolated ectopia lentis that has material basis in homozygous or compound heterozygous mutation in the ADAMTSL4 gene on chromosome 1q21.

Identifier: DOID:0111149
Synonyms: ECTOL2; Isolated Ectopia Lentis, Autosomal Recessive
Parent terms: is a autosomal recessive disease; is a isolated ectopia lentis
Evidence codes: IEA electronic annotation

Associated genes (1):
- adamtsl4 (ADAMTS like 4): implicated via orthology, IEA based on ADAMTSL4 (Hsa), Adamtsl4 (Mmu)
